Organism: Saccharomyces cerevisiae S288C
Source: Saccharomyces Genome Database phenotype annotations

Genes whose perturbation gives this phenotype (49):
- ALD3 (aldehyde dehydrogenase (NAD(+)) ALD3): null, systematic mutation set PMID:19061187
- ALD6 (aldehyde dehydrogenase (NADP(+)) ALD6): null, systematic mutation set PMID:19061187
- AMD1 (AMP deaminase): null, systematic mutation set PMID:19061187
- ARC1 (Arc1p): null, systematic mutation set PMID:19061187
- ASC1 (40S ribosomal protein RACK1 ASC1): null, systematic mutation set PMID:19061187
- BEM4 (Bem4p): null, systematic mutation set PMID:19061187
- BUD27 (prefoldin-like protein): null, systematic mutation set PMID:19061187
- CIK1 (Cik1p): null, systematic mutation set PMID:19061187
- COQ3 (hexaprenyldihydroxybenzoate methyltransferase): null, systematic mutation set PMID:19061187
- CSG2 (mannosylinositol phosphorylceramide synthase regulatory subunit): null, systematic mutation set PMID:19061187
- ELP2 (Elongator subunit ELP2): null, systematic mutation set PMID:19061187
- ELP3 (Elongator subunit ELP3): null, systematic mutation set PMID:19061187
- GCR2 (Gcr2p): null, systematic mutation set PMID:19061187
- GND1 (phosphogluconate dehydrogenase (decarboxylating) GND1): null, systematic mutation set PMID:19061187
- GSH1 (glutamate--cysteine ligase): null, systematic mutation set PMID:19061187
- HOM6 (homoserine dehydrogenase): null, systematic mutation set PMID:19061187
- MET4 (Met4p): null, classical genetics PMID:15066780
- MSH1 (mismatch repair ATPase MSH1): null, systematic mutation set PMID:19061187
- OAR1 (3-oxoacyl-): null, systematic mutation set PMID:19061187
- PFK1 (6-phosphofructokinase subunit alpha): null, systematic mutation set PMID:19061187
- PRE9 (proteasome core particle subunit alpha 3): null, systematic mutation set PMID:19061187
- RAD14 (DNA repair protein RAD14): null, systematic mutation set PMID:19061187
- RHB1 (putative GTPase RHB1): null, systematic mutation set PMID:19061187
- RPE1 (ribulose-phosphate 3-epimerase RPE1): null, systematic mutation set PMID:19061187
- RPL43A (60S ribosomal protein eL43 RPL43A): null, systematic mutation set PMID:19061187
- RPN4 (stress-regulated transcription factor RPN4): null, systematic mutation set PMID:19061187
- SHE4 (She4p): null, systematic mutation set PMID:19061187
- SIN4 (Sin4p): null, systematic mutation set PMID:19061187
- SKI8 (SKI complex subunit WD repeat protein SKI8): null, systematic mutation set PMID:19061187
- SNF6 (Snf6p): null, systematic mutation set PMID:19061187
- SRB2 (Srb2p): null, systematic mutation set PMID:19061187
- SRB5 (Srb5p): null, systematic mutation set PMID:19061187
- SSE1 (adenyl-nucleotide exchange factor SSE1): null, systematic mutation set PMID:19061187
- STB5 (Stb5p): null, systematic mutation set PMID:19061187
- TAL1 (sedoheptulose-7-phosphate:D-glyceraldehyde-3-phosphate transaldolase TAL1): null, systematic mutation set PMID:19061187
- THR1 (homoserine kinase): null, systematic mutation set PMID:19061187
- TKL1 (transketolase TKL1): null, systematic mutation set PMID:19061187
- UBA4 (Uba4p): null, systematic mutation set PMID:19061187
- VMA1 (H(+)-transporting V1 sector ATPase subunit A): null, systematic mutation set PMID:19061187
- VMA16 (H(+)-transporting V0 sector ATPase subunit c''): null, systematic mutation set PMID:19061187
- VMA21 (Vma21p): null, systematic mutation set PMID:19061187
- VMA5 (H(+)-transporting V1 sector ATPase subunit C): null, systematic mutation set PMID:19061187
- VMS1 (Vms1p): null, systematic mutation set PMID:19061187
- VPS30 (beclin 1): null, systematic mutation set PMID:19061187
- YDR048C: null, systematic mutation set PMID:19061187
- YGL024W: null, systematic mutation set PMID:19061187
- YGL214W: null, systematic mutation set PMID:19061187
- YJL120W: null, systematic mutation set PMID:19061187
- ZWF1 (glucose-6-phosphate dehydrogenase): null, systematic mutation set PMID:19061187

Phenotype: resistance to chemicals: decreased (acetaldehyde)
Parent terms: is a resistance to chemicals: decreased
